prolapse of female genital organ
Rattus norvegicus, Alliance of Genome Resources disease annotations

A female reproductive system disease that is characterized by the descent of one or more of the pelvic structures (bladder, uterus, vagina) from the normal anatomic location toward or through the vaginal opening.

Identifier: DOID:1284
Parent terms: is a female reproductive system disease
Child terms with annotated genes: enterocele (84)
Evidence codes: IEA electronic annotation

Associated genes (1):
- Inhba (inhibin subunit beta A): implicated via orthology, IEA based on Inhba (Mmu)

Further genes annotated to more specific terms (84):
- Ace (angiotensin I converting enzyme)
- Add1 (adducin 1)
- Agtr2 (angiotensin II receptor, type 2)
- Aldh18a1 (aldehyde dehydrogenase 18 family, member A1)
- Aldh1a2 (aldehyde dehydrogenase 1 family, member A2)
- Alx4 (ALX homeobox 4)
- Atp7a (ATPase copper transporting alpha)
- Bmp4 (bone morphogenetic protein 4)
- Cbl (Cbl proto-oncogene)
- Cc2d2a (coiled-coil and C2 domain containing 2A)
- Cep290 (centrosomal protein 290)
- Col1a1 (collagen type I alpha 1 chain)
- Col3a1 (collagen type III alpha 1 chain)
- Ctag2 (cancer/testis antigen 2)
- Ctag2l1 (cancer/testis antigen 2 like 1)
- Ctag2l2 (cancer/testis antigen 2 like 2)
- Dll3 (delta like canonical Notch ligand 3)
- Eln (elastin)
- Ep300 (EP300 lysine acetyltransferase)
- Frem1 (Fras1 related extracellular matrix 1)
- Gata4 (GATA binding protein 4)
- Gata6 (GATA binding protein 6)
- Gon7 (GON7 subunit of KEOPS complex)
- Hmgn2 (high mobility group nucleosomal binding domain 2)
- Htr2a (5-hydroxytryptamine receptor 2A)
- Igf1 (insulin-like growth factor 1)
- Igf1r (insulin-like growth factor 1 receptor)
- Igf2 (insulin-like growth factor 2)
- Igfbp3 (insulin-like growth factor binding protein 3)
- Igfbp5 (insulin-like growth factor binding protein 5)
- Kif14 (kinesin family member 14)
- Kif7 (kinesin family member 7)
- Kit (KIT proto-oncogene receptor tyrosine kinase)
- Lage3 (L antigen family, member 3)
- Lcn2 (lipocalin 2)
- Lrp1 (LDL receptor related protein 1)
- Lrp2 (LDL receptor related protein 2)
- Mks1 (MKS transition zone complex subunit 1)
- Msx2 (msh homeobox 2)
- Myod1 (myogenic differentiation 1)
- Myrf (myelin regulatory factor)
- Ndst1 (N-deacetylase and N-sulfotransferase 1)
- Nkx2-1 (NK2 homeobox 1)
- Nos2 (nitric oxide synthase 2)
- Nos3 (nitric oxide synthase 3)
- Notch3 (notch receptor 3)
- Nr2f2 (nuclear receptor subfamily 2, group F, member 2)
- Nup107 (nucleoporin 107)
- Nup133 (nucleoporin 133)
- Osgep (O-sialoglycoprotein endopeptidase)
- Pax3 (paired box 3)
- Pdgfra (platelet derived growth factor receptor alpha)
- Pitx2 (paired-like homeodomain 2)
- Pls3 (plastin 3)
- Ptger1 (prostaglandin E receptor 1)
- Ptgir (prostaglandin I2 receptor)
- Rpgrip1l (Rpgrip1-like)
- Rxra (retinoid X receptor alpha)
- Scnn1a (sodium channel epithelial 1 subunit alpha)
- Scnn1b (sodium channel epithelial 1 subunit beta)
- Sftpa1 (surfactant protein A1)
- Sftpb (surfactant protein B)
- Slc6a4 (solute carrier family 6 member 4)
- Slit2 (slit guidance ligand 2)
- Slit3 (slit guidance ligand 3)
- Sod1 (superoxide dismutase 1)
- Sod2 (superoxide dismutase 2)
- Sox7 (SRY-box transcription factor 7)
- Tgfb1 (transforming growth factor, beta 1)
- Tmem107 (transmembrane protein 107)
- Tmem216 (transmembrane protein 216)
- Tmem67 (transmembrane protein 67)
- Tnf (tumor necrosis factor)
- Tp53rka (Tp53 tumor protein p53 regulating kinase A)
- Tp53rkb (tumor protein p53 regulating kinase B)
- Tprkb (Tp53rk binding protein)
- Vangl1 (VANGL planar cell polarity protein 1)
- Vegfa (vascular endothelial growth factor A)
- Wdr4 (WDR4 tRNA N7-guanosine methyltransferase non-catalytic subunit)
- Wdr73 (WD repeat domain 73)
- Wt1 (WT1 transcription factor)
- Yrdc (yrdC N(6)-threonylcarbamoyltransferase domain containing)
- Zbtb16 (zinc finger and BTB domain containing 16)
- Zfpm2 (zinc finger protein, multitype 2)
